SLC3A2 (Homo sapiens): relations recorded in MSigDB transcription factor motif sets

SLC3A2 has its expression controlled by ATF3; NFE2L1; NRF1; SREBF1; ZEB1.